Relations of Homo sapiens SNORD14D in curated interaction databases, through Pathway Commons

SNORD14D interacts with SIRT7 (BioGRID) [PMID 26867678].